Omenn syndrome
Mus musculus, Rat Genome Database disease ontology annotations

A severe combined immunodeficiency that has material basis in the RAG1 and RAG2 genes on chromosome 11p and the Artemis gene on chromosome 10p. It is characterized by erythroderma, desquamation, alopecia, chronic diarrhea, failure to thrive, lymphadenopathy, and hepatosplenomegaly.

Identifier: DOID:0060010
Synonyms: combined immunodeficiency with hypereosinophilia; familial reticuloendotheliosis, with eosinophilia; Omenn's syndrome; Omenns syndrome; severe combined immunodeficiency with hypereosinophilia
Parent terms: is a syndrome; is a severe combined immunodeficiency; is a Eosinophilia
Evidence codes: IAGP association of genotype and phenotype; ISO sequence orthology

Genes annotated directly (3):
- Dclre1c (DNA cross-link repair 1C): ISO from CTD; ISO from OMIM; ISO from ClinVar PMID:11336668
- Rag1 (recombination activating 1): ISO from CTD; ISO from OMIM; ISO from ClinVar PMID:10891452
- Rag2 (recombination activating gene 2): IAGP from MouseDO; ISO from CTD; ISO from OMIM; 2 more
